GO term: acylpyruvate hydrolase activity
Species: Xenopus tropicalis
Database: Gene Ontology annotations
Description: Catalysis of the reaction: a 3-acylpyruvate + H2O = a carboxylate + pyruvate.
Identifier: GO:0047621
Parent terms: is a hydrolase activity, acting on carbon-carbon bonds, in ketonic substances
Aspect: molecular function
Evidence codes: IEA electronic annotation

Genes annotated directly (1):
- fahd1 (fumarylacetoacetate hydrolase domain containing 1): enables, IEA
